microRNA set: regulation of smooth muscle cell differentiation
Species: Homo sapiens
Database: miEAA, miRPathDB GO Biological process mature

microRNAs (14):
- hsa-miR-101-3p
- hsa-miR-200a-3p
- hsa-let-7c-5p
- hsa-miR-23b-3p
- hsa-miR-29b-3p
- hsa-miR-4750-3p
- hsa-miR-126-3p
- hsa-miR-184
- hsa-miR-5591-3p
- hsa-miR-9-5p
- hsa-miR-185-5p
- hsa-miR-660-5p
- hsa-miR-182-5p
- hsa-miR-140-5p
